GNG5
Homo sapiens, miEAA, NPInter mature

microRNAs (62):
hsa-miR-643, hsa-miR-556-3p, hsa-miR-548h-5p, hsa-miR-18a-3p, hsa-miR-3132, hsa-miR-455-3p, hsa-miR-3149, hsa-miR-548a-5p, hsa-miR-548k, hsa-miR-3140-3p, hsa-miR-346, hsa-miR-548j-5p, hsa-miR-888-3p, hsa-miR-3138, hsa-miR-106b-3p, hsa-miR-202-3p, hsa-miR-146a-3p, hsa-miR-3199, hsa-miR-892c-3p, hsa-miR-491-3p, hsa-miR-1269a, hsa-miR-607, hsa-miR-4257, hsa-miR-576-3p, hsa-miR-18b-5p,
hsa-miR-3136-5p, hsa-miR-548l, hsa-miR-29b-2-5p, hsa-miR-4676-3p, hsa-miR-3117-3p, hsa-miR-656-3p, hsa-miR-3152-3p, hsa-miR-519d-3p, hsa-miR-183-3p, hsa-miR-132-3p, hsa-miR-493-3p, hsa-miR-548w, hsa-miR-196b-3p, hsa-miR-106a-3p, hsa-miR-1288-3p, hsa-miR-96-3p, hsa-miR-379-3p, hsa-miR-196a-3p, hsa-miR-3169, hsa-miR-548d-3p, hsa-miR-98-5p, hsa-miR-100-5p, hsa-miR-93-3p, hsa-miR-548b-3p, hsa-miR-548c-3p,
hsa-miR-4270, hsa-miR-559, hsa-miR-452-3p, hsa-miR-548i, hsa-miR-4735-5p, hsa-miR-20b-3p, hsa-miR-6835-3p, hsa-miR-22-3p, hsa-miR-526b-3p, hsa-miR-1271-5p, hsa-miR-568, hsa-miR-29a-5p
